# cellular defense response

Organism: Sus scrofa
Source: Gene Ontology annotations
Aspect: biological process
Evidence codes: IEA electronic annotation

A defense response that is mediated by cells.

Genes annotated directly (2):
- RAB23 (RAB23, member RAS oncogene family): involved in, IEA
- SH2D1A (SH2 domain containing 1A): involved in, IEA

Identifier: GO:0006968
Synonyms: cellular defence response
Parent terms: is a defense response
